# abnormal anterior commissure morphology

Organism: Mus musculus
Source: Mouse Genome Informatics, Mammalian Phenotype annotations of single-gene genotypes

any structural anomaly of a round bundle of nerve fibers that crosses the midline of the brain near the anterior limit of the third ventricle

Genes whose perturbation gives this phenotype (23):
- Elp2 (elongator acetyltransferase complex subunit 2): Elp2<em2Bjw>/Elp2<em2Bjw> PMID:33976153
- Plxna4 (plexin A4): Plxna4<tm1Hfu>/Plxna4<tm1Hfu> PMID:15814794; Plxna4<tm1Hfu>/Plxna4<+> PMID:15814794
- Ntn1 (netrin 1): Ntn1<Gt(ST629)Byg>/Ntn1<Gt(ST629)Byg> PMID:8978605
- Htt (huntingtin): Htt<tm7Mem>/Htt<tm7Mem> PMID:9398841
- Nrp2 (neuropilin 2): Nrp2<Gt(GST039)Byg>/Nrp2<Gt(GST039)Byg> PMID:10707971
- Ndst1 (N-deacetylase/N-sulfotransferase (heparan glucosaminyl) 1): Ndst1<tm1.1Grob>/Ndst1<tm1.1Grob> PMID:16020517
- 2310061I04Rik (RIKEN cDNA 2310061I04 gene): 2310061I04Rik<m1Ifd>/2310061I04Rik<m1Ifd> PMID:39631040
- Map3k12 (mitogen-activated protein kinase kinase kinase 12): Map3k12<tm1Shir>/Map3k12<tm1Shir> PMID:17108173
- Tubg1 (tubulin, gamma 1): Tubg1<tm2.1Ics>/Tubg1<+> PMID:31086189
- Ppm1l (protein phosphatase 1 (formerly 2C)-like): Ppm1l<tm1Tkoba>/Ppm1l<tm1Tkoba> PMID:27680501
- Shtn1 (shootin 1): Shtn1<tm1Nngk>/Shtn1<tm1Nngk> PMID:30082022
- Marcks (myristoylated alanine rich protein kinase C substrate): Marcks<tm1Pjb>/Marcks<tm1Pjb> PMID:7862670
- Sema3f (sema domain, immunoglobulin domain (Ig), short basic domain, secreted, (semaphorin) 3F): Sema3f<tm1.2Ddg>/Sema3f<tm1.2Ddg> PMID:12890759
- Itsn1 (intersectin 1 (SH3 domain protein 1A)): Itsn1<Gt(pT1ATGBetageo)1Ruiz>/Itsn1<Gt(pT1ATGBetageo)1Ruiz> PMID:23447614
- Tsku (tsukushi, small leucine rich proteoglycan): Tsku<tm1Koth>/Tsku<tm1Koth> PMID:21055390
- Vax1 (ventral anterior homeobox 1): Vax1<tm1Pgr>/Vax1<tm1Pgr> PMID:10601036
- Nfix (nuclear factor I/X): Nfix<tm1.1Rmg>/Nfix<+> PMID:30503862
- Tbr1 (T-box brain transcription factor 1): Tbr1<tm1Jlr>/Tbr1<+> PMID:24441682
- Hesx1 (homeobox gene expressed in ES cells): Hesx1<tm3Jpmb>/Hesx1<tm3Jpmb> PMID:19093031
- Tubb3 (tubulin, beta 3 class III): Tubb3<tm1.1Ece>/Tubb3<tm1.1Ece> PMID:20074521; Tubb3<tm1.1Ece>/Tubb3<+> PMID:20074521
- Mapk8ip3 (mitogen-activated protein kinase 8 interacting protein 3): Mapk8ip3<tm1Plhn>/Mapk8ip3<tm1Plhn> PMID:15572149
- Epha4 (Eph receptor A4): Epha4<tm1Byd>/Epha4<tm1Byd> PMID:11182082; Epha4<tm1Kldr>/Epha4<tm1Kldr> PMID:16102535; Epha4<Gt(PST038)Byg>/Epha4<Gt(PST038)Byg> PMID:11242070
- Nr2f1 (nuclear receptor subfamily 2, group F, member 1): Nr2f1<tm1Mist>/Nr2f1<tm1Mist> PMID:17021036

Further genes annotated to more specific terms (29):
Nr2e1, Magee2, Itpr3, Ephb1, Fbxo45, Eml1, Sema3b, Efnb2, Arhgap35, Mycbp2, Arhgap5, Fezf2, Fscn1, Draxin, Kifbp, Celsr3, Ebf1, Emx2, App, Svbp, Gli3, Bhlhe22, Ephb2, Tmem67, Cables1,
Tubb2b, Klf7, Fzd3, Arfgef1

Identifier: MP:0008225
Synonyms: abnormal Ac; abnormal commissura anterior; abnormal commissure anterior
Parent terms: is a abnormal ventral commissure morphology
Child terms with annotated genes: decreased anterior commissure size (14); absent anterior commissure (15); increased anterior commissure size (4); abnormal anterior commissure pars anterior morphology (4); abnormal anterior commissure pars posterior morphology (10)
